Organism: Homo sapiens
Source: Enrichr library DisGeNET
Set type: genes associated with a disease
Resource: https://www.disgenet.org

Genes (37):
- NXT1 (nuclear transport factor 2 like export factor 1)
- NFE2L2 (NFE2 like bZIP transcription factor 2)
- SPTLC1 (serine palmitoyltransferase long chain base subunit 1)
- BCL2 (BCL2 apoptosis regulator)
- SUB1 (SUB1 regulator of transcription)
- GSTM1 (glutathione S-transferase mu 1)
- MPO (myeloperoxidase)
- BRAF (B-Raf proto-oncogene, serine/threonine kinase)
- CDKN2A (cyclin dependent kinase inhibitor 2A)
- H2AX (H2A.X variant histone)
- POMP (proteasome maturation protein)
- GSTM2 (glutathione S-transferase mu 2)
- VDR (vitamin D receptor)
- OGG1 (8-oxoguanine DNA glycosylase)
- GJB3 (gap junction protein beta 3)
- SLURP1 (secreted LY6/PLAUR domain containing 1)
- MRPL28 (mitochondrial ribosomal protein L28)
- HRAS (HRas proto-oncogene, GTPase)
- FGFR3 (fibroblast growth factor receptor 3)
- CAST (calpastatin)
- KEAP1 (kelch like ECH associated protein 1)
- TP53 (tumor protein p53)
- HPGDS (hematopoietic prostaglandin D synthase)
- CAT (catalase)
- CCND1 (cyclin D1)
- STK11 (serine/threonine kinase 11)
- NOTCH1 (notch receptor 1)
- FOXN1 (forkhead box N1)
- MMP12 (matrix metallopeptidase 12)
- APEX1 (apurinic/apyrimidinic endodeoxyribonuclease 1)
- PIK3CA (phosphatidylinositol-4,5-bisphosphate 3-kinase catalytic subunit alpha)
- GJB2 (gap junction protein beta 2)
- TRPC1 (transient receptor potential cation channel subfamily C member 1)
- XRCC1 (X-ray repair cross complementing 1)
- SDHD (succinate dehydrogenase complex subunit D)
- DSG1 (desmoglein 1)
- CDKN2B (cyclin dependent kinase inhibitor 2B)

Gene list: Keratosis
